Organism: Homo sapiens
Source: Rat Genome Database Pathway Ontology annotations
Evidence codes: EXP inferred from experiment

Genes annotated directly: EXP from SMPDB (13):
- ARG1 (arginase 1)
- ASL (argininosuccinate lyase)
- ASS1 (argininosuccinate synthase 1)
- CPS1 (carbamoyl-phosphate synthase 1)
- GLS2 (glutaminase 2)
- GLUD1 (glutamate dehydrogenase 1)
- GOT2 (glutamic-oxaloacetic transaminase 2)
- GPT (glutamic--pyruvic transaminase)
- OTC (ornithine transcarbamylase)
- SLC1A4 (solute carrier family 1 member 4)
- SLC1A5 (solute carrier family 1 member 5)
- SLC25A12 (solute carrier family 25 member 12)
- SLC25A15 (solute carrier family 25 member 15)

Pathway: ornithine carbamoyltransferase deficiency pathway
An inherited disorder resulting from alteration in the urea cycle metabolic pathway.
Identifier: PW:0001806
Synonyms: deficiency of citrulline phosphorylase pathway; ornithine carbamoyltransferase deficiency disease pathway
Parent terms: is a inborn error of amino acid metabolism pathway
